Organism: Rattus norvegicus
Source: Gene Ontology annotations
Aspect: molecular function
Evidence codes: IBA biological aspect of ancestor; IDA direct assay; IEA electronic annotation; ISO sequence orthology

Genes annotated directly (1):
- Agps: enables, IDA PMID:2340111; IDA PMID:8399344; IEA; IBA; 1 more

GO term: alkylglycerone-phosphate synthase activity
Catalysis of the reaction: 1-acyl-glycerone 3-phosphate + a long-chain alcohol = 1-alkyl-glycerone 3-phosphate + a long-chain acid anion.
Identifier: GO:0008609
Parent terms: is a transferase activity, transferring alkyl or aryl (other than methyl) groups
